otic placode formation
Gallus gallus, Gene Ontology annotations

The initial developmental process that will lead to the formation of the vertebrate inner ear. The otic placode forms as a thickening of the head ectoderm adjacent to the developing hindbrain.

Identifier: GO:0043049
Parent terms: is a ectodermal placode formation; part of otic vesicle formation
Aspect: biological process
Evidence codes: IEP expression pattern

Genes annotated directly (1):
- PROX1 (prospero homeobox 1): involved in, IEP PMID:11789987
